Factor: Hormad1 (HORMA domain containing 1)
Species: Mus musculus
Database: ChIP-Atlas target genes
Method: ChIP-seq peaks within 1 kb of the transcription start site, averaged over public experiments; at most 1,000 genes are listed

Genes ranked by mean peak score (827):
Zfp672, Sh3bp5l, Tcp11l1, Ptrhd1, Cenpo, Knl1, Mettl4, Cxxc1, Knstrn, Thap4, Atg4b, Zfp37, Mospd3, Nelfa, Ndc80, Exd2, Irgq, Rpl34-ps1, Rpl34, Ndufb5, Mrpl47, Daxx, Rab7, Ufm1, Hcfc1,
Srek1ip1, Cwc27, Ipo8, Atf6, Chmp6, Ndufb1, Cpsf2, Rpf1, Slc39a13, Dhps, Clptm1, Pfdn4, Lypla2, Dcp1a, Uchl3, Fus, Psip1, Mrps11, Mrpl46, Map7d1, Cmc2, Cenpn, Tyw3, Cryz, Asmt,
Sars2, Mrps12, Rita1, G3bp2, Ddx54, Kansl3, Gid4, Tcp11l2, Hdac2, Ss18, Fam53c, Cenpu, Pik3r3, Tada3, Arpc4, Lrpprc, Smc3, Prkci, Oxr1, Dync1li2, Slc35e2, Flcn, Mrps15, Mrpl11, Atg12,
Ap3s1, Zcchc4, Ppm1l, Afg1l, Cdkal1, Cd164, Raly, Lamp1, Wwox, Hsf1, Bop1, Hemk2, Rpl13a, Fitm2, Mlst8, Stx16, Ptcd2, Mrps27, Mrpl21, Ighmbp2, Dgat2, Rhbdd3, Ewsr1, Eral1, Rptor,
Eed, Pole3, 4933430I17Rik, Mtx1, Slbp, Tmem260, Eps15, Mtx3, Tmem250, Ptdss1, Mterf3, Prdm15, Rpl19, Tigd5, Eef1d, Ptcd3, Polr1a, Noct, Wasf1, Cdc40, Rcc1l, Myl12a, Ppp1r11, Mrps9, Tspan4,
Polr2l, Mtmr10, Atrnl1, BC005537, Bcl6, Septin11, Atg101, Tepsin, Ndufaf8, Eif3e, Vezf1, Nmral1, Ap1g1, Galnt10, Uqcrh, Lrrc41, Atp6v0c, Lsg1, Rexo4, Pdss2, Uros, Bccip, Frmd6, Mat2a, Hyal2,
Taf15, Pnrc2, Sash1, Paxip1, Cwc22, Fam162a, Mix23, Zfp300, Wdr18, Washc2, Mrpl1, Ints10, Nphp4, Kcnab2, Cpsf1, Mrpl44, Slc30a1, Eif3b, Ube2b, Sart3, Iscu, Map10, Vps33a, Tmed2, Cspp1,
Cops5, Phrf1, Cdiptos, Cdipt, Rab28, Rpl3, Prdm10, Gm51573, Pip5k1c, Phb2, Emg1, Get4, Oard1, Nfya, Aldh4a1, Qrsl1, Frat2, Zfp27, Nagpa, Myl12b, Zfp609, Ephb2, Amdhd2, Ss18l1, Psma7,
Lyrm4, Itgb3bp, Fars2, Efcab7, Clasp1, Tyw5, Mettl15, Maip1, Fut10, Utp20, Sucla2, Fbxl14, Usp3, Spg7, Slc25a26, Ndst2, Utp18, Mbtd1, Arl14ep, Mrpl37, Cyb5rl, Tjp3, Dedd2, Uba5, Acad11,
Adgrl1, Kctd5, Dmap1, Xrcc1, Pinlyp, Cdca7l, Fam227a, Cby1, Med28, Zfp524, Frat1, Fiz1, Atp5mg, Mblac1, Fkbp3, Marchf8, Rpn2, Mroh8, Atg14, Zdhhc6, Vti1a, Sspn, Prpf40a, Arl6ip6, Actr3,
Ppp1r10, Mrps18b, Cct5, Atpsckmt, Brat1, Srxn1, Ssrp1, Mfsd1, Zfp219, Supt7l, Slc4a1ap, Sumf1, Pex3, Adat2, Urm1, Tmem267, Sugct, Mplkip, Smyd5, Vps51, Rad54l2, Gnpat, Ankrd13a, Fsaf1, Calm3,
Rnasek, Nsun4, Cul2, Cln8, Ube2j2, Rasa1, Gnb2, Rrp15, Polr1g, Aff1, Nr6a1, Ndufb3, Hycc2, Bzw2, Ankmy2, Dap3, Tst, Trmo, Mrps28, Mpst, Parp11, Ddx18, Cenpe, Serp1, Eif2a,
Chmp3, Rbmy, Rbmyf8, Rbmyf5, Eif3m, Vps11, Smpd4, Dffb, Cep104, Drg2, Cop1, Chordc1, Syt7, Mrps14, Med1, Ccdc57, Zfp433, Txn2, Gm32687, Snrpd3, Selenow, Gucd1, Rpl7a, Med22, Dpp9,
Inava, Cfap77, Rab33b, Mgrn1, Fanci, Gpn1, Zc3hc1, Lars2, Lancl2, Trp53rkb, Pigk, Mtbp, Mrpl13, Zcchc17, Snrnp40, Mrps31, Eif1ad, Banf1, Usp30, Mdh1b, Fbxo33, Fastkd2, Gatb, Zcchc10, Vps52,
Sri, Rps18, Atp8a1, Zfp991, Ttc4, Snw1, Mrpl19, Ndufaf2, Wdr83os, Wdr83, Pex11b, Krr1, Get3, Mrps30, Mkrn3, Fam20b, Smarcd2, Zfp507, Gm13290, Gm13289, Gm13285, Necap1, Abraxas2, Ndufs8, Letmd1,
Mydgf, Commd4, Chchd1, Ccdc91, Spata17, Gpatch2, Exosc10, Pdhx, Ndufaf1, Dus1l, Apip, Usp24, Dux, Commd2, Bzw1, Zfand3, Nvl, Fos, Selenop, Ciao3, Kctd3, Rbmyf9, Mtg1, Stx18, Pafah1b3,
Abhd16a, Zfp408, Rbpj, Mrpl58, Ccnb3, Trp53rka, Rpl29, Bloc1s1, Tsc1, Ndufs4, Mt2, Hap1, Man2c1, Dnajc13, Fbxw8, Psmd9, Metap1d, Hikeshi, Robo1, Hexa, Cstf3, Mesd, Cecr2, Btbd8, Ankrd40,
AW549877, Gm13287, Cnot10, Rnf26, Ndufs7, Rbmyf7, Rbmyf6, Dcaf10, Tnpo3, Fcor, Arid1a, Tor1aip2, Tor1aip1, Paf1, Ociad1, N4bp2l2, Med29, Tmem186, Pmm2, Phldb2, Zfp846, Ift56, Pih1d2, Nkapd1, Dohh,
Mpp7, Ssbp2, Dynlt2a2, Dynlt2a3, Ermardl2, Pkia, Phka2, Noxo1, Hcfc2, Gfer, Taco1, Dpy19l4, Zfp143, Ttll7, Nop16, Luc7l, Higd2a, Gm13279, Gm13278, Dhx35, Tut7, Nup54, Ube2l3, Mettl25, Rbmyf1,
Rbmyf3, Rbmyf2, Ccdc59, 2210016L21Rik, Dlst, Tpgs1, Tatdn3, Nsl1, Rabl6, Madd, Gnas, Dcaf7, Wdr11, Srsf1, Neurl2, Gpatch8, Ctsa, Cep135, Yy1, Mthfr, Fam161b, Coq6, Clcn6, Smg7, Arfgap2,
Rps7, Rpl22, Rad23a, Mrps18a, Mlec, B4galt7, Uspl1, Med23, Tcte3, Snrnp35, Psph, Ermardl1, Cct6a, Nsa2, Gfm2, Tma16, Opa1, Morc4, Golga3, Mcoln1, Gm13288, Cstf2t, Cnbp, Zfp661, Mrps5,
Rmnd1, Dcph1, Mrpl3, Fut8, Ermard, Cwf19l2, Blmh, Wiz, Ube2v1, Polr2a, Gtf3c2, Scamp1, Nudt15, Wars2, Tmem68, Tgs1, Rttn, Rnf113a1, Ptpn21, Ndufa1, Mrps7, Gga3, Atxn10, Alkbh3, Sdf4,
B3galt6, Ttc27, Akt2, Zfp830, Rgl2, Pknox1, Dhx30, Cct6b, Acsf3, Rnf220, Gm13275, Crls1, Otud7b, Fosl2, Ccar2, Timeless, Sfi1, Nectin3, Mto1, Coq5, Trub2, Tial1, Nfkbiz, Lnpep, Cox10,
Tsen15, Ppp4r3b, Mterf1a, Lrriq3, Gm13276, Fpgt, Cox7c, Tmem242, Alg1, Map2k5, Nudcd3, Mrps10, 5730455P16Rik, Tjp2, Ndufaf6, Mrpl38, Mrpl30, Mitd1, Iqch, Aagab, Fra10ac1, Wwp1, Nsfl1c, Nme1, Mterf1b,
2310057M21Rik, Vps13b, Ube3a, Smc1a, Ribc1, Ndufaf7, Heatr6, Cebpz, Zfp14, Mrpl52, Hnrnpa1, Cbx5, Actl6a, Rnaseh2b, Mtpap, Cdk5rap2, Mrpl53, Dhx34, Commd10, Rbm19, Nudt5, Cdc123, Cacybp, Smarcal1, Ndufs3,
Ndufa9, Kbtbd4, Wnk1, Sf3a3, Polr2m, Phf5a, Ndufa12, Mettl9, Dnajc7, Aco2, Pde8a, Zbtb17, Tbc1d7, Mrpl35, Zpbp, Zmpste24, Zfp560, Vwa8, Tex28, Prkacb, Nup50, Mphosph10, Mcee, Kpnb1, Impg2,
Eif3f, Dnajc24, Prkdc, Pmpcb, Mcm4, Srp19, Ddx42, Ccdc47, Bnip1, Ywhag, Mettl16, Sfr1, Katnal1, Gss, Acp2, Txnl4b, Psmb6, Pigu, Nek9, Dhx38, Uqcrc1, Trappc9, Shoc2, Rab2a, Prpf38a,
Ost4, Orc1, Bbip1, Zfp276, Vps9d1, Rtel1, Nploc4, Mrpl48, Mnat1, Mettl22, Galk2, Cops2, Anapc10, Abce1, Psmd5, Casz1, Zfp518a, Sepsecs, Nol8, Eif1b, Cenpp, Anapc1, Actr2, Acbd6, Puf60,
Sod2, Rpap1, Ndufc2, Mtmr14, Ist1, Rps19bp1, Ppie, Mterf4, Mmadhc, Csde1, Wdr36, Tbck, Rbm34, Nuf2, Mocs3, Slc61a1, Dpm1, Clcn7, Cep162, Bod1l, Aimp1, Rap2a, Mrpl39, Ccdc43, 2310009B15Rik,
1110038F14Rik, Zmym4, Stk35, Snrnp200, Alg8, Spata31e2, 1810024B03Rik, Ppip5k2, Pdxdc1, Mpv17l, Gin1, Rbl2, Psmf1, Pip4k2b, Zfp62, Zfp11, Serpinb1c, Nol7, Gtf3c6, Gtf3c4, Ddx31, Tapt1, Srsf7, Klhdc2, Hjurp,
Gtpbp8, Gtf3c3, A730008H23Rik, Slx4ip, Mkks, Trmt1, Sharpin, Maf1, Ints14, D16Ertd472e, Psmc2, Hspbp1, Dnajc2, Wdr33, Sec24a, Ublcp1, Rps6, Rps23, Ino80, Ube2v2, Rdh14, Mtf2, Mrps18c, Helq, Dpagt1,
Zcwpw2, Heatr1, Bscl2, Azi2, Top3b, Papola, Kif11, Srp54c, Srp54b, Slc30a5, Ddx5, Cep95, Pcid2, Ddost, Cul4a, 1700066M21Rik, Psmg3, Dmac2, Mageb3, Ctdspl2, Ift38, 1700037C18Rik, Ibtk, Cnot6, Chchd5,
Cep63, Anapc13, Rmnd5a, Gm13272, Vps36, Sec13, Dnajb12, Eif2s1, Atp6v1d, Tbcb, Smim13, Polr2i, Invs, Erp44, Kansl1, Psma2, Mrpl32, Tomm40l, Apoa2, Rad23b, Atp5mf, Naf1, Ndufa5, Mybbp1a, Asb15,
Sfswap, Dcun1d5
